Organism: Bos taurus
Source: Gene Ontology annotations
Aspect: biological process
Evidence codes: IEA electronic annotation

Genes annotated directly (1):
- ZCCHC8 (zinc finger CCHC-type containing 8): involved in, IEA

GO term: co-transcriptional lncRNA 3' end processing, cleavage and polyadenylation pathway
Any process involved in transcription termination-coupled 3' processing of RNA polymerase II lncRNA transcripts by the 3' end cleavage and addition of a poly(A) tail.
Identifier: GO:0180034
Parent terms: is a co-transcriptional RNA 3'-end processing, cleavage and polyadenylation pathway; is a lncRNA processing
